Organism: Mus musculus
Source: Enrichr library TRANSFAC and JASPAR PWMs
Set type: genes with a predicted binding motif of a transcription factor near the promoter
Resource: http://jaspar.genereg.net/html/DOWNLOAD/

Genes (1761):
Pcdhb4, Or5al6, Or5d35, Or2d2b, Pnliprp1, Use1, Slc25a3, Tmc1, Aloxe3, Prr23a4, Cdh26, Lpcat3, Tubal3, Dennd2c, Fbxl2, Zranb2, Trim80, Gm6654, Swsap1, Slx4ip, Rad23a, Calca, Prl7d1, Med1, Cracdl,
Ift43, Nudt8, Zfp516, Or4a71, H2az1, Aadacl3, Gcnt4, Hmgcs2, Lnx1, Tdrd7, Or8b57, Atp5mc2, Jade1, Tas2r104, Exosc6, Jun, Plet1, Or2i1, Mthfr, Tafa1, Gm5941, AF366264, Sdf2, Or10g6, P2ry12,
Blnk, Cxcr3, Rnf222, Iqub, Rit2, Krtap19-5, Bud13, Vmn2r80, Sema6d, Slamf9, Pum2, Srsf12, Tbl1x, Arrdc1, Lin54, Bloc1s4, Otub2, Aig1, Sult2a8, Amz1, Fubp3, Speer1h, Aadacl2fm1, Fbxo47, Filip1,
Ptges3, Krtap4-23, Gna15, Oas1h, Cyp3a44, Lgmn, Unc119, Or5b112, Rftn2, Pomgnt1, Csf2ra, Slc38a10, Vmn1r167, Taf9b, Cyp4b1, Klhl15, Ppp1r15b, Hnrnpd, Per1, Kdm4d, Txnrd1, Or7e174, Akap3, AU041133, Or6c206,
Or8g20, Mrtfb, Pcdhga4, Slf2, Prdm1, Ssty1, H2bc11, Tmem154, Vmn1r12, Cpsf6, Btn2a2, Glyctk, Or7g21, Dynlt1a, Gm2663, Ddx17, Klra7, Pdcd4, Tmem123, Acp2, Klf14, Psd3, Gzf1, S100a7l2, Or6c75,
Clca1, Nr1i3, Hepacam2, Jchain, Tmem169, Tcf7l2, Ghrhr, BC055111, Enox2, Vmn1r180, Nxt2, Cabyr, Mms22l, Myl9, Mmp1a, Havcr2, Ncf4, Slc6a17, Ugt2b1, Rnasel, Or4c10b, Rnf8, Or5p69, Slco3a1, Spata4,
Prl2c2, Acp4, Treh, Or7d11, Spock1, Bok, Or4c12, Rapgef4, Or12e13, Fis1, Clec14a, Or5p78, Adar, Acsbg3, Map3k4, Arid3c, Pogz, Polr2c, Oxgr1, Il9r, Tdrd9, Or4x15, Gpc3, Sel1l, Smgc,
Medag, Tekt5, Spaca1, Mamdc2, Or8g53, Hbb-bs, Slc60a2-ps2, Dnai4, Adam3, Fsd2, Speer4a1, Rab10, Or4f14b, Ttll6, Oxsm, T, Defa6, Csf1, Vmn1r84, Nin, Vmn1r212, Lyz1, Appl2, Or5d39, H2al3,
Gjb4, Zfyve26, 4930519F16Rik, Bmp10, Islr2, Il36rn, Zbed4, Rhoq, Or4x13, Fcrl2, Med27, Tcte2, C1s1, Egflam, H2-T22, Slc9a9, LOC100040160, H2bc13, Vps39, Kat7, Or2n1c, Ccrl2, Chmp7, Enthd1, Vmn2r15,
Tmem248, Rnaseh1, Unc93a, Or5v1b, Pbld1, Gtf3c5, Aipl1, Tssc4, Garin4, Frat2, Bbox1, Med4, Gm5111, Pakap, Klk1, Sulf2, Endod1, Uvssa, Or4a78, Mtmr7, Rbl1, Tas2r129, Nlrp2, Or10d3, Ppp1r14d,
Trp63, Vmn1r187, Defa25, 4930567H17Rik, Gask1b, Stk40, Cntnap3, Defb52, Ly6g6c, Or7a40, Hba-a1, Or6ae1, Mul1, Efcab5, Ppfia2, Hand1, Eif4a2, Saa3, B3gnt7, Or5k15, Bpifb6, Gnrh1, Or1b1, Ccl4, BC048943,
Slc14a2, Exosc3, Ttyh1, Odc1, Rnf130, Nkap, Carns1, Kera, Gatad2b, Prrc2b, 1700029F12Rik, Ankk1, Cracd, Ptprd, Samt1b, Pramel39-ps, Sirpb1b, Ctsq, Nup37, Stk32a, 2900092C05Rik, Ptpn2, Cd74, Or5aq1, RAB1,
Gpc1, Krtap4-8, Ppil3, St3gal6, Rnls, Or5b97, Pcdha8, H2ap, Or4f6, Dpep1, Ube4b, Defa5, Adam39, R3hdm2, Cdc26, Col10a1, Rasl11a, Carmil3, Defb35, Gtpbp2, Vmn1r8, Cd84, Hhla1, Edn3, Csn1s2b,
Dpysl3, Ccn5, Asb5, Adgrf4, Cxcl14, Laptm4b, Gas2l2, LOC664987, Gramd2a, Ces5a, Ces2f, Or4k15, Il2ra, Pex10, Gm2058, Or5w19, Cyp3a41b, Or5b95, C1galt1, Iqsec2, Nlrp3, Clca2, Otud6b, Pigg, Tex11,
Armc3, 1700001F09Rik, Acer1, Vmn1r47, Tmem126a, Crisp1, Actl7b, Vmn2r115, Or4c111, Or7g33, Or9i14, Tmem38a, F3, Crcp, Dimt1, Cylc1, Zfp277, Asb11, Aga, Myo15a, Slc1a2, Gm10267, Or5h25, Or5aq7, Olfr908,
Fabp1, Cd82, Ccl26, Or10h1, Unc93a2, Pde4b, 4921536K21Rik, Mmgt2, Pdlim1, Plpp7, Sox6, Ngly1, Fam163b, Timm22, Sh2d4b, Orc2, Or4f53, Fyco1, Relb, Fhit, Asic3, Nkain4, 4930433I11Rik, Or6c1, Abcg2,
Sprr1b, Grm8, Or52ab7, H4c1, LOC100040022, Defa27, Specc1l, Oog1, Cyp2c38, Taar7a, Rnf6, Alas2, H2ac23, Lactb, Il20ra, Cpsf1, Clp1, Or1j16, Clec2e, Cnot10, Ncr1, Shroom3, Cdc37, Esyt2, Cyp3a16,
Mon1b, Hsd11b1, Pcx, Gm4736, Tmem232, Vrk2, Hoxb3, Vmn1r35, Ldb2, Nfia, Gng10, Fads3, Mageb18, Smarce1, Gjc1, Ctsr, Fitm2, Dcun1d3, Zkscan3, Vmn1r169, Vmn2r37, Eral1, Iqgap1, Capn8, Ppp2r5b,
Ppfia4, Mdc1, Barhl2, Tbc1d24, Sptlc3, Dym, Alg6, Cd14, Prl2c1, Hjv, Vmn2r74, Or5b106, Maged2, Gtse1, Eif3h, Trim29, Taar4, Ap3s2, Npvf, Bmpr1b, Krtap4-27, Syt12, Ppp1r1a, Il20rb, Trex2,
Or14j3, Or5b121, Pramel61, Pramel19, Rnf19b, Sec61g, Trim43b, Tex46, Trim9, Tubb3, Hsd17b4, Rlf, Cyp3a41a, Or6c201, Sema4a, 1810009A15Rik, Tecrl, Lrriq1, Amt, Vps41, Xlr4c, Lrrc52, Bcl7c, Gtf2b, LOC100502921,
Isg15, Ackr5, Pdzk1, Vmn2r11, Thrb, Abhd3, Lcat, Pcdhga5, Lgsn, Rsrc2, Tmprss7, Zp3r, Cpeb2, AI317395, Gm5938, Or8g55, Gsta1, Unc13c, ADSS, Speer3, Klra4, Or2w3, Zfp426, Trpm2, Or5l13,
Or5an1b, Krt76, Or2a51, Sdf4, Fancl, P2ry10, Cenpv, Gdi2, Pelo, Or12d2, Atp9a, H2ac8, Pcdh17, Exoc6b, Tmem231, Ext2, Crem, Gucy1b2, Dus3l, Ppp2r5c, Il12rb2, Or12e9, Pkib, Smc2, Zdhhc4,
Itgb4, Wbp11, Inhba, Krtap13-1, Plec, Exoc1, Arhgap32, Slc4a10, Galnt9, Vmn1r56, Vmn2r111, Nudt3, Vmn1r235, Tas2r116, Cr1l, Lrrtm1, Or4d10b, Utrn, Adtrp, Rdh19, Lgi4, Cga, Sptbn4, Trappc4, Ndufaf5,
Smim9, Opalin, Krtap27-1, Dpt, Zfp707, Trpm8, Dctd, Rgs3, Ndufs3, Nfatc2, Klra15, Uchl4, Pik3cd, Rbp7, Or5an11, Ogt, Bcl2a1a, Defb34, Or7a41, Areg, Mbl1, Pinx1, Vmn1r62, Arpp21, Vmn2r93,
Nme8, Dok1, Defb43, Selenot, Gaa, Or3a1b, Raver1, Gpr119, Odam, Boll, Gm1322, Cyp11b1, Or8g34, Acot5, Zeb1, Zfp385a, Il34, Or10z1, Ankfn1, S100a10, Ppp2r1a, Fam13b, Gjd2, Rgs18, Trim45,
4930522H14Rik, Gm1140, Rab40c, Trpm3, 5031410I06Rik, Epgn, Or13a22, Or9s14, Garin2, Sntn, Or10h1b, Mea1, Sncaip, Acbd3, Rhoa, Gadl1, Gphb5, Cmklr2, Adam28, Wnt3, Ildr2, Stfa2l1, Nus1, Opa3, Gpr88,
Or5t15, Rab11b, Krtap26-1, Or51l14, Senp8, H2ac13, Krt4, Krtap8-1, Saa2, Glis2, Adap1, Xlr5c, Adh1, 2610318N02Rik, Lcn4, St3gal3, Ube2dnl2, Fcgr2b, Ms4a4c, Slc8a1, Vmn2r48, Chdh, Wfdc8, Kctd9, Csf3,
Habp4, Akr1c21, Commd4, Mpeg1, Ifi203, Sgsm1, Esp4, Mapkapk3, Klf9, Mndal, 4930480E11Rik, Prl3a1, Abtb3, Or8j3c, Ank2, Defa41, Anks4b, Ube2v2, Gabarapl1, Ccl9, Sprr1a, Tmc2, Sh2d1b1, Il1rn, Zc3h14,
Fzd6, Thumpd1, Sprr3, Ccl3, Pcdhgb8, Gpc2, Or4c15b, Cby2, Mmp12, Decr2, Arnt, Gapdhs, Or1o11, Slc22a29, Vmn2r17, Spmip6, Zfp36l1, Rpl17, Serpinb9e, Fam20b, Mastl, Ftl2-ps, Or13e8, Insc, Rapgef5,
Fam243, Dleu7, Mroh2a, Dis3, Myb, Speer4a2, Mcemp1, Idi1, Zfp414, Ndufa6, Mthfsl, Svep1, Foxp1, Tbcel, Pign, Grcc10, Rps6ka6, Rapgefl1, Or5m10, Erfe, Fev, Kctd1, Slco6d1, Phospho2, Psmg2,
Sult3a2, Klrc1, R3hdm4, Ift38, Stmnd1, Spic, Serpinb6c, LOC100040223, Slc38a1, Nkx2-6, Ap1s3, Nfkb2, Fam241b, Or2f1, H2ac7, Ttc7b, Nhs, Cyth3, Ly9, Sfswap, Fam227b, Psg27, Fcho2, Vmn2r45, Bco2, Etv1,
Snrpb2, Vmn2r34, Slc22a20, Nol8, Ndel1, Ces2g, G3bp2, Or4e1, Tas2r123, Cfap53, Zfp219, Rab32, Cenpa, Znfx1, 2310033P09Rik, Krtap21-1, BC005561, Gtsf1l, Fgf10, Pdrg1, Gm10375, Zbtb18, Abhd10, Bcl2l1, Cym,
Atl3, Rb1, Aadac, Vmn2r114, Or6c211, Gfra4, Slc26a9, Plcxd1, Defa37, Hspb3, Rabepk, Meox1, Zfp747, Serpinb11, Dynlt1f, Zfp997, Ifna11, Spmip4, Cabp5, LOC100041223, Esp1, Ube2u, Or5ae2, Vpreb3, Cd55,
Crisp3, Rps17, Ceacam2, Defa35, Tnfrsf17, Fbxw15, LOC100039574, Aldh1a1, LOC100271928, Atp6ap1, Vmn2r121, Acsm2, Agxt2, Or52k2, Tmem175, Arf3, Oog3, Smpd1, Rai2, Or9q1, Or4c120, Lmx1a, C87977, Or51a7, Plp2,
Spart, Klk1b3, Vmn1r189, Snap91, Fmo6, Ccdc202, Gzme, Pou3f4, Olr1, Irf3, Supt6, Prl7c1, Or5m3, Ccdc150, Exosc9, Ubap1, Or13f5, Slc35f6, Fezf2, Plekha5, Uba1y, Vgll1, Bcl2l10, Ugt2b38, Pank2,
Polr2a, Or8d2, Adgrb1, Zfp267, Tmub2, Il22ra1, Hapstr1, Adap2, Banf2, Pramel51, Smim7, Vmn1r204, Vmn1r5, Pfkfb2, Habp2, Clec2h, Ccl27b, Mical1, Vwc2, Pex5l, Psg20, Copg1, Vmn1r74, Art2b, Spint4,
Cfap100, Myo7b, Cd5l, Pram1, Pramel13, Celf3, Muc19, Arid3a, Or52z14, Csrp1, Ctxn3, Or10j3, BC061194, Ugt2b35, Abcc1, Daam1, Noct, Samt1, Cst8, Sprr2e, Slco1a1, Mmp1b, Csn1s1, Crebl2, Avp,
D7Ertd443e, Zfp157, Brsk1, Btg1, Tmprss11a, Flnb, Il17rb, Garin1b, Zfp445, Ano2, Or10ak16, Hoxd4, Ahcy, Mlf1, Wdr12, Man2b2, Duox2, Rab3b, Wfdc2, Trappc11, Calcb, Lce3b, Dse, Anxa1, Smcp,
Ugt2b5, Il11ra1, Slc6a14, Hao2, Ipo4, Or1f19, Mecom, Or5w14, Zbtb12, Ldlrad2, Cops2, Pramel52-ps, Ugt2b37, Lztr1, Vmn1r211, Dennd2d, Gm12886, Lyve1, Kif1b, Abhd12b, F2rl2, Slc5a1, Map3k8, Nucks1, C2cd3,
Ifitm3, Tacc3, Diras2, Ccdc152, Rabgef1, Ndufv1, Polr3d, Clcn3, Polb, Proc, Serpinb3a, Defa34, Or8b101, Vmn1r233, Or51h5, Zbtb20, Galnt13, Dmbx1, Vmn2r41, Pskh1, Nras, Spry3, Phc1, Dnaja2, Vmn1r176,
Spatc1l, Rab35, Fscb, A2m, Caly, Pole2, Or8k1, Lyset, Colgalt1, Ren2, Dnmt1, Ten1, Rlbp1, Bcl2a1b, Npy, Pramel5, Mtmr11, Adam19, Vmn1r170, Qrfp, Or7a36, B4galt4, Ccr4, Prmt2, Prkab1,
Defa28, Ifit1bl1, Proca1, Gfra3, Speer4f1, Ly6g6e, Col20a1, Psmd10, Flg2, Sytl2, Mcc, Arhgef28, Lca5, Btd, Atg101, Iqcf4, Clcn5, Penk, Fahd2a, Cfap97d1, Defa4, Aifm2, Mcm4, Or5w18, Bdkrb2,
Or2t29, Rtl9, Reln, Or8k36, Cyp1b1, Ccni, Cfap161, 1700010D01Rik, Igfbp2, Atp13a5, Prl2c4, Fstl5, Ermn, Ndufaf4, Cpxcr1, Immp2l, Vsig4, Spo11, Slc25a40, Psmc2, Dhrs11, Or51ab3, Ccl27al, Gpr85, Or2d2,
Vmn2r92, Or5b24, U2af1, Or51l4, Mecp2, Rps25, Kcnj1, Vmn1r178, Klra23, Zfp11, Ca1, Samd4, Mapk1, Prb1c, Atp13a1, Dbh, Cd6, Erich4, Rusc2, H2-M9, Cct6a, Srpk1, Ndufa7, Mettl23, Ctdnep1,
Maml2, B3gnt5, Stxbp5l, Ccdc178, Saxo6, Tmem196, Exosc10, Nlrp4c, Hoatz, Mak, Fkbp15, Nos1ap, Semp2l2b, Prl2c5, Or52r1c, Arfgef3, Pafah1b1, Prss38, Lrrtm2, Dcstamp, Krtap4-25, Gm815, Farsa, Itga4, Vcan,
HIST1H2AP, Mug1, Clspn, Or6c3, Cep19, D630023F18Rik, Coro2b, Zfp830, Ceacam1, Or10d4b, Col19a1, Pabir1, Pdxk, Prnp, Lpin3, Mrgprx1, Nif3l1, Zfat, Cyp4x1, Or8b47, Grpel2, Cnrip1, Olfm4, Samd9l, Sh3bp2,
Cxcl16, Or5ac24, Zfp458, Ngrn, Scn3b, Lrg1, Zfp622, Raly, Coq7, Krtap6-1, Mapk9, Ulbp1, Ttc13, Slc44a2, Kif14, Or4a76, Fos, Elavl1, Ppp1cc, Or7g22, Ppp4r3a, Ciao3, Letm1, Tmem33, BC061237,
Cyp2b19, Masp1, Plau, Heatr5b, Wdr75, Mdga2, Tas2r140, Eps8, Eddm13, Or1e32, Adarb2, Mzt1, Ankrd49, Snai3, Ovgp1, 1700013D24Rik, Defb37, Dpyd, Lonp2, Srp14, Comt, Pced1a, Xlr4a, Gm3985, Vmn2r68,
Skint5, Klra9, Aldh1l1, Rtel1, Or4c105, Or8g17, C87499, Fetub, Or2w25, Gm5800, Lipi, Tmco6, Prl2a1, Krtcap3, Ppp2r3d, Rreb1, Sash1, Bcl7b, Ccdc33, Shld2, Gak, Nsmce2, Oas1c, Ppbp, Mmp19,
Rttn, Etaa1, Hmox1, Pwp2, Ltc4s, Or8d2b, Or4x11, Hddc3, Ccdc102a, Pck2, Or4c107, Hvcn1, Ess2, Sacm1l, Nedd1, 4930503E14Rik, Prl2c3, Gbp2b, Snai2, Fezf1, Fam20c, Acsbg2, Msmb, Pip, Or6c205, Slitrk5,
Pak6, Vmn1r26, Or2a25, Lrch2, Vmn2r123, Abca8b, Ostn, Ei24, Or10d5, Gm4952, Slain2, Vmn2r77, Glt6d2, Zdhhc19, Eaf2, Or4f60, Tbrg4, Or4d5, Ndst4, Rfesd, Slco1c1, Iqcf1, Synpo2l, Ifi208, Tmcc3,
Slc35b3, Itga9, Rufy1, Spam1, Eif4a3l1, Slx9, Krtap2-22, Csrnp3, Vmn2r32, Sec16b, Mug2, Zmynd11, Guk1, Ikbkg, Rbm26, Clec18a, Or6c209, Pawr, RBMY1A1, Actg2, Rgs2, Or52a24, Zfand6, Or6e1, Erich1,
Zswim5, Vmn1r48, Nmd3, Vmn2r40, Rassf5, Folh1, Or5ak20, Zfp362, Slc66a2, Traf1, Btg1c, Or2w4, Scarf2, Exd1, Dedd2, Hsfy2, Or2h15, Tigd4, Ppp1cb, Zfp953, Plscr1l1, Kat2b, AU023871, Ptprr, Cyld,
Speer4b, Nlrp4f, Nek1, Lmo4, Or51ac3, Nsg1, Usf2, Cd209a, Slc24a5, Xaf1, Lars2, C3, Pkp3, Galnt2, Dynlt1b, Dcakd, Pou2af1, Nprl2, Heg1, Des, Mansc1, Or10a5, Asb17, Rhbdd1, Kng1,
Pramel25, BC061212, Zfp182, Serpinb8, LOC100042428, Mpl, Xdh, Pglyrp1, Gpr141b, Ablim1, Cd52, Ccdc71l, Itgb3bp, Or2y17, Esd, Hspa4l, Or9s18, Cnn1, Unc80, Mrap2, Edrf1, Lpp, H2ac1, Or52d3, Rps6,
Vmn1r13, Kcnip4, Drap1, Nupr1, Lrrc42, Fst, Ces1g, Pdhx, Inpp5d, Cyp2b9, 4930524B15Rik, Tchhl1, Or5k17, Sbsn, Tslp, Tmprss3, Mfge8, Or6b2b, Or10al3, Gjb2, H2-M1, Wmp, LOC100504608, Rrp12, Gprc5c,
Or6c66, Slc17a6, Fbxo34, Mgam, 9930111J21Rik2, Prcc, Vmn2r75, Zup1, Or5an10, Or6z3, Slc7a7, Akap12, Gm9758, Tmem35b, Defa30, Pcdhb10, Usp17la, Cib4, B230217C12Rik, LOC547349, Atg9b, Arhgap6, Ddn, Eif2ak3, Tas2r113,
Klra18, Klra17, Zscan4d, Moap1, Mmut, Slc27a3, Sult1e1, Mrpl15, Arhgap11a, Gm94, 1700123O20Rik, Ece2, Or4b13, Sgk1, Ppm1l, Gss, Map3k19, Ccdc116, Prc1, CLCA4, LOC100039614, Fam107b, Col8a1, Ndufc1, Vmn1r88,
Fam3c, Hk3, Araf, 1700067P10Rik, Cd9, Cd93, Marchf1, Sirpb1a, Stimate, Or12d15, Vmn1r55, Or9i16, Pramel11, Prlr, Steap4, Nbea, Ccna1, Tex48, Vmn1r179, Cadm2, Homer1, Fthl17f, LOC100038947, Tmem69, Gbp3,
Polr3b, Or4p8, Afg3l1, Stat4, Lancl2, E330034G19Rik, Vmn1r38, Tnfrsf19, Vmn1r68, Mc3r, Cdk12, Spata31d1b, Cts8, G6pdx, Abcf3, Egfl6, Plagl2, Or6d15, Pak3, Stx7, Or5b123, Pnma8a, Rdh16, Ago3, Mre11a,
Rbfox2, Tmed11, Bsnd, Psg26, Exosc2, Or2l13, Acot8, Hsd17b3, Gm10220, Rogdi, Lypd11, Zscan4c, Or52r1b, Psg21, Vmn1r60, Phf11, Sgk3, 1700009N14Rik, Cyp2t4, Or52e3, Vsig1, Or7g30, Fam53c, Vmn1r1, Triml1,
Enah, Stag3, Vmn2r117, Mnat1, Cfap45, Gng3, Rps12, Tnp1, Wnt9b, Rasgrp3, Zscan29, Actl9, Mkrn2os, Dad1, Prkx, Or4a66, Or4c113, Ctnnb1, Olfr100, Or5ar1, Crebzf, Mrpl51, Or7a37, Zfp386, Ccr1l1,
Or2n1, Or10a3, Vmn1r64, Dnaaf11, Them7, Sgcg, Pth1r, Ankmy1, Sntg1, 9930111J21Rik1, Ulk3, Mtus1, Stmn4, Vtcn1, Vmn2r73, Myt1, Nicn1, Rgs6, Acsm1, Cyp2c39, Gm9839, Neil3, Vmn2r2, Ank1, Dbx1,
Dapk3, Triap1, Vmn2r91, Kyat1, Or1x2, Csf2, Glb1l, Zfp935, LOC100040911, Gm5347, Ccdc59, Csnk1e, Exoc7, Vmn1r82, Cenpu, Bloc1s2, Frk, Psmd8, Mr1, Prl7a1, Or2t1, Dntt, Sh3gl2, Trhr, Ccr5,
Garin1a, Or8g21, Selp, Tmem235, Capn7, Gzmd, Cd200r2, Tnni3, Gm13043, H3c10, Or52z13, Myh6, Trim43a, Cyp4f15, Insm2, Calcrl, Prl2b1, Khdc1b, Zscan25, Tex56, Zmym4, Slc34a1, Lrrc72, Rbp1, Bcl2l15,
Lamtor5, Gtf2h2, Zdhhc3, Gpsm2, Trim31, Far2, Flrt2, Tdo2, Obscn, Frmd3, Antxr2, Lgi2, Thap11, Krtap4-26, Vmn1r69, Vmn1r221, Nap1l2, Peg12, Zng1, Serpinb12, Apod, Ppp1r42, Or4d2, Mdm2, Uchl1,
Gca, Duoxa2, Pramel17, Slc19a1, Eprs1, Macrod2, Cda, Ccdc179, Taar7e, Septin14, 2510039O18Rik, Kitl, Kntc1, Thbs2, Or5p68, Pde1a, Adamts9, Bpifb2, Loxl3, Or8j3, Pkhd1, Tcf20, Cyp2c65, Hells, Mcpt9,
Mtrf1l, Il31ra, Foxk2, Ttll10, Hdac7, Or4f54, Nqo2, Vmn1r75, Stk39, Or10al4, Or2h1, Sfmbt1, Or4c114, Zscan4e, Elfn2, Plin2, Cbx1, Pcdha4b, Gpx3, Mmgt1, Lef1, Or52h7, Speer4d, Or7a38, H2bc1,
Vmn1r206, Vmn2r36, Pld1, Svopl, Yipf1, Csl, Ipo13, Arhgap20, Serpinb2, D130043K22Rik, Or5d38, Usp12, Rack1, Or1e17, Tas2r105, Vmn2r112, Cd2bp2, Vmn1r185, Pcm1, Or10al7, Ptpre, Ccr9, Slc43a1, Prr15, Kif1a,
Hspg2, Tyk2, Fpr-rs3, 2010106E10Rik, Bcl2a1d, Ren1, Xkr5, Epn2, Doc2a, Rac2, Bricd5, Cftr, Map7, Or2h1b, Actl7a, Procr, Or12e8, Slc45a4, Csta1, Cyp2c29, Zcchc17, Hmgxb4, Apob, Ugt1a7c, Or12d12,
Kctd20, F830045P16Rik, Dhrs7c, Depp1, Csn1s2a, Tnfsf13b, Tpbpb, BC016579, Or1f12

Set: JUND (mouse)
